regulation of inclusion body assembly
Gallus gallus, Gene Ontology annotations

Any process that modulates the rate, frequency, or extent of inclusion body assembly. Inclusion body assembly is the aggregation, arrangement and bonding together of a set of components to form an inclusion body.

Identifier: GO:0090083
Parent terms: is a regulation of cellular component biogenesis; is a regulation of cellular component organization
Regulates: regulates inclusion body assembly
Child terms with annotated genes: negative regulation of inclusion body assembly (7); positive regulation of inclusion body assembly (1); regulation of neurofibrillary tangle assembly (2)
Aspect: biological process
Evidence codes: IBA biological aspect of ancestor; IEA electronic annotation

Genes annotated directly (2):
- BAG5 (BAG cochaperone 5): involved in, IBA; IEA
- SNCAIP (synuclein alpha interacting protein): involved in, IEA

Further genes annotated to more specific terms (8):
CLU, DNAJA4, DNAJB1, DNAJB2, DNAJB6, HSPA2, SACS, SORL1
